Gene set: PMC6513100-ppat.1007669.s001.xlsx-Up-regulated-Unnamed 6
Species: Homo sapiens
Database: Enrichr library Rummagene signatures
Study: PMC6513100
Set type: gene sets mined from supplementary tables of open-access papers
Resource: https://rummagene.com/

Labelled up (915):
TOMM34, CYSLTR2, DPY19L1, ARHGAP1, HMGXB3, COPZ1, FGL2, ACTN4, FAM184A, AKR1B1, NEU1, PDE8B, DDX49, DUS2, BST2, TM7SF3, PLAGL2, CS, KPNA2, CHST10, WDR41, MRRF, DUSP16, RPLP0, ATP5MGL,
FDXR, SLC38A5, PNPO, AKAP5, TMEM9B, HS1BP3, PLXNC1, FIG4, ATP13A3, CHD1L, ZAP70, ILK, CDK5, NSDHL, DEGS1, PGAM4, CENPF, MNAT1, PGK1, CKS2, SLC25A13, PSMD14, PRF1, APOBEC3H, IGF2R,
WASHC2C, NMD3, CLOCK, TRIB3, HPGDS, MKNK2, RBM3, IPO4, RORA, MRPS12, PTP4A1, TARS3, PKM, ANKRD50, HEXB, SLC4A10, ANXA6, TOMM22, VPS26A, MRPL34, PPIL3, CASZ1, PPP1CA, NRAS, LAGE3,
HADHA, BZW2, HOOK3, GTPBP8, LANCL2, EDF1, CCNA2, FANCC, ACYP2, TXN, UBE2NL, RPL37AP8, MYL6, PSMD8, EEPD1, MFHAS1, CYSLTR1, TRIP10, RNASE2, ARF6, VAMP8, CDK4, TNFSF12-TNFSF13, TIGAR, RCN2,
CYP2J2, CHUK, MGAT5, ATP5PB, MZT2B, HINT2, WSB2, FBXO30, OCRL, DYNLL1, ULBP3, CCL3L1, EEFSEC, COX6C, ENC1, SLC25A33, MRPL12, GGA2, TIMM17A, KGD4, AEN, TSPAN17, SLC35D2, RB1, SHMT2,
PRKD3, MRPS11, ALYREF, LMO4, PPP4C, ATP5F1B, NR1D1, USP30, KCNAB2, RASGRP1, SPRING1, LRRC8D, CCT5, STK3, CLPP, YEATS4, TMEM126B, ABTB3, AGPAT5, POMP, HIGD2A, MANSC4, IPO5, UBIAD1, WASF1,
SYTL2, OSBPL6, GNAO1, COX5A, ARPIN, CYB5R5, DSC1, WASHC2A, MRPL23, HAVCR2, SUV39H2, PDE4D, PHPT1, GNAQ, ZNF513, NDUFA6, SLC52A1, TRIM32, DCTN3, PRIM2, DCUN1D1, WBP1L, PPP3CC, YBX3, HPS4,
CYSTM1, RPL37A, SMAD7, SLC38A12, RCN1, MRPL11, CHST11, GLMP, MAP2K3, NRP2, MTX1, AP2S1, STXBP1, CCT6A, PLD6, TCF7L2, ITPKC, IDH3G, SLC39A8, ELOC, COX10, GYPC, PMAIP1, RAB1B, XPNPEP1,
RALGPS1, PAICS, CTSA, SLC25A30, MSANTD3-TMEFF1, PSG8, STOML2, RAP2B, VEGFA, ADAT2, EIF3H, RAB5C, FAS, TOR2A, PSG7, ANXA1, PRDX6, SLC1A5, OLA1, APOBEC3B, BTF3, SDCBP, TRIAP1, UBXN8, ZC3HAV1L,
ZDHHC21, WDR12, SPIN1, ATP9A, GINS1, CHAC1, TNS4, CCL3L3, TPP1, TPMT, CLTC, NDUFA10, EIF3F, PECR, CD200R1L, PKP4, MYB, TMEM192, ARL2, RPL10A, VAMP3, PPA1, EIF2D, CCNC, CNIH1,
GPRIN3, MCM3, CHAC2, FAHD1, NCOA4, EID1, ANKFY1, RUMY2, CLIC4, LAMTOR1, ARMC6, CLN6, NAA38, EMC8, NAGLU, SNRPD2, RPL18A, CCL3, ATP6V0D1, MAN2B1, BCAT1, MGAT4B, POLE4, GPX1, MGME1,
ZNF267, ASCC1, LRIG1, HPCAL1, EIF3L, CISD1, NAP1L4, COA7, NAXE, RPL27, BOLA3, CD226, CPTP, GOT1, MYO5A, PSG3, WASHC5, PCDH12, SPTLC2, ST6GALNAC3, RSL1D1, ANAPC10, EXO1, HK2, MED20,
TXN2, NACC1, STX7, TMEM165, QSOX1, CRELD2, PTDSS1, MTMR2, SLC9A9, CEACAM7, RASGRF2, TRIP4, UBE2F, GLUD1, MME, MID1IP1, DCTPP1, FAM3C, ICOS, OSBPL5, ERMP1, EMC3, FAU, KCTD7, PNO1,
HNRNPLL, IGBP1C, BTLA, WDR7, ITPK1, BTG3, SLC8B1, PIP4K2A, PPP1R18, SECISBP2L, PSMB5, CRTAP, TNFSF8, ULK3, FOXRED2, RAB10, RPLP0P6, ENTPD7, SLC7A11, TIMM10, AKT1, CPNE2, ADAMTS17, APEX2, ATP6V1F,
NPC1, IFNGR1, YIF1B, RIC1, KRABD5, CHCHD3, SCLY, PPP1R14B, IMPDH2, GIPC1, RALY, KCTD10, LRPPRC, TFRC, GMNN, ALDH18A1, NOL11, PRTN3, MCOLN1, PCNA, VWA7, CIAO2A, MRPS16, TMEM171, SNX24,
SCFD2, RENBP, SAE1, PEDS1-UBE2V1, UAP1L1, GFUS, EIF3M, FASN, LYPLA1, VPS33A, LAMTOR3, ENOPH1, TACO1, GBE1, TSPAN5, PSG6, TCAIM, MFNG, SNRPE, GNPDA1, ATP5PD, GDE1, DLG4, SNRPB2, ZCCHC14,
AURKAIP1, PPIL1, MPV17, LRRC58, CDYL, PRDX5, TMEFF1, PSMA1, PCK2, EIF2A, JAK2, MZT2A, DPP4, SOCS2, TADA3, MAN1A1, AGPS, ACAT1, RTCA, ICA1L, METAP1D, TLR1, KRAS, RAP2A, COMMD9,
MYO1G, RHOG, PAM, GRAMD2B, TUBGCP4, PDSS1, KIF1C, GBA1, RAVER2, PARK7, FLCN, EIF3I, CALML4, PSME3, SLC25A5, PRR5L, ESYT1, ULBP1, ATP5F1A, PYCR1, KIF9, ITPRIP, RMP64, HSDL1, PSMB4,
FNIP2, ZSWIM8, TAX1BP3, PGM2, PTRHD1, QPCT, MICAL1, GADD45A, POLR1A, ILF2, TNFRSF9, ARPC1A, RANBP9, PACC1, SNX3, SLC35B1, GSAP, LAP3, CTSG, RUNX2, ABRACL, RPA1, APH1A, DDA1, PER3,
CD200R1, TIPIN, ATP5F1C, RCAN1, BICDL1, EPB41L2, TLE1, HMG20A, CHAF1A, TFPT, CTSC, MRPL37, PDZD8, PLSCR1, EIF6, GPR160, TIMELESS, EIPR1, MTHFD1, ERG28, DCTN2, GTF2H1, LETM1, GTSF1, NUTF2,
ATP2A3, MRPL3, DSC2, MRPL1, NDUFA12, RPS19, ATP5MF, ADSL, NEXN, PNP, XTBD1, SLC14A1, OSBPL3, RPL29, INPP5D, SIK1, TM6SF1, DPM2, ARPC4, HBS1L, SLC7A8, TP53INP1, RAMACL, FAM50A, RPF2,
PSMG1, ATP6V1D, TMEM135, SIRAL1, H2AC25, NUDT19, LTA4H, RRAGD, APOBEC3D, CASP6, RNASE3, IGBP1, TPI1, PDPN, PEDS1, COPRS, CIAPIN1, ETHE1, HNRNPF, DIMT1, MYO19, ETFA, MEST, MIEN1, EIF3K,
LAMP2, SLC40A1, ZNF710, ATP5MC1, PREP, RPLP1, ANKRD39, PDCD10, HCCS, VLDLR, LYST, RACGAP1, SLC16A1, MRPS27, CYC1, PIAS2, MINDY1, USP31, PITHD1, PEPD, POLD2, EPAS1, CMTR2, GPR155, ERAL1,
HAT1, HOMER2, UXS1, H1-0, EIF2B4, MREG, TIMM8A, TBCA, DCBLD2, NPM3, ATP2A2, AQP3, PSMC5, DESI2, ABHD14B, AFF3, APOBEC3F, ATP6V1H, PGAM1, GFI1, ANXA4, PIGW, SPNS1, G6PC3, TEX264,
SIRT2, AKIRIN2, CBS, SUSD1, COX7A2L, SH3BGRL2, AFG3L2, MPDU1, ATP5MC3, GTF3C6, UQCRH, SLC4A2, HNRNPA0, NTAN1, BHLHE40, PSG1, SHLD2, VPS51, ACLY, ABCB6, BYSL, WARS2, CLIC1, STRAP, TGFBR1,
UXT, GLUD2, FAM120A, AXIN2, TNFSF12, PCGF5, TM9SF2, CUX1, NDOR1, NPTN, CD59, LAIR2, TRPC3, CPSF3, PTPN12, CEACAM1, COX6A1, CDC27, HS2ST1, TOB2, CGAS, CSF1, RPIA, UBE2N, COPS3,
DPP7, IDO1, DCLRE1A, TRIP11, PYM1, TUBA1C, COX8A, RPS5, NLN, YWHAH, HSPD1, GET3, COX4I1, RNF152, SLC19A1, IL12RB2, FLT3LG, TNFSF4, PGM1, TASP1, NPPC, ERGIC3, ESRRA, CHMP1A, CD5,
CTDNEP1, ATP5MJ, EBPL, UBE2J1, ACOT7, ARHGEF5, TSC22D1, LIG4, DTNBP1, VDAC1, UBE2M, LUZP1, GTF2E1, EDEM1, UEVLD, PSMD9, GAPDH, SNX9, SCP2, DNASE1L1, ERICH2, PUS3, CYB5B, GMFB, FASTKD1,
PRCP, TRO, SLC12A2, ITPRIPL1, GGCT, MYO1D, RPS6KA1, ARSB, TEF, MTCH2, RANBP10, RELL1, SPC25, PABPC4, PSG9, KLHL2, MTHFD2, PON2, DHRS7, UFC1, RAN, BIVM, TPM4, BAX, ELOVL6,
ATP5MG, NAT9, CTNS, RAD9A, RRM1, CST7, ARL8B, MFSD1, PGM2L1, MANBA, UBXN10, CYREN, GSK3B, SLC7A5, RPUSD4, LYPLA2, RAMAC, CERS6, UQCRHL, AMIGO2, ULBP2, TLE4, CD320, PFDN5, GFOD1,
MAP2K2, PGAP2, ERMAP, SLC41A2, PSMC4, PMVK, COPS4, DCBLD1, SLC39A4, BMPR1B, CCL18, SLC66A2, UBAC1, SEC11A, PSMC3, PHB1, HSPA4, NCALD, PPFIBP1, C1GALT1, BATF, DDX10, ZDHHC3, CDCA7L, MDM2,
GBGT1, TMEM167A, SRPK2, ATP8B4, PTPN11, ENO1, M6PR, NXT2, ATP1A1, HIGD2B, RUMY4, NOB1, PEAK1, LDAH, PWP2, PAK1IP1, TREML2, ATP6V1C1, ARHGDIA, R3HCC1L, HSPE1, FZD6, NIP7, GARNL3, SLC52A2,
CDK2, MDH2, ZMAT3, MTHFD1L, CEACAM5, RIPK2, RGL1, HINT1, LRP8, ATP6V1A, CHP1, HSPB1, TMPRSS11E, SLC4A4, SLC22A15, RUMY3, LAIR1, POLR1D, SRGN, CLTA, ATP6V0B, CCT3, ARHGAP18, CCT4, TMEM97,
RTRAF, CUL1, SNRPF, BMP2K, NOA1, SSR4, RUMY1, RRAGC, LRRC42, CTPS1, PSG4, FBL, RASL11A, CCNG1, RPL7A, CEACAM6, IL6ST, GPN1, TBC1D24, DIAPH2, UROD, HEXA, SLC43A1, ALDOC, DHDDS,
DENND1B, TAF9B, CD40LG, SLC35D1, AP3D1, MAGEH1, MBD3, GCA, POLDIP2, MRPS15, OS9, SLC35D4, OPTN, LAMTOR5, ORAI3, GNB2, ISM1, FRMD4A, MRPL18, PSMA2, RNASE6, INTS9, PPM1G, PFAS, ATP6AP2,
ETF1, PRDM1, ATP1B3, SLC2A8, MIEF1, ERP29, SPTSSA, SLC35E1, RPS9, SPDL1, BUB1B, CHFR, ADGRG6, TMEM68, SLC35C1, CLGN, C1QBP, GNS, C3AR1, NOSIP, MPO, CHCHD10, SEH1L, RAB1C, MCOLN3,
OSTC, AP1B1, PRELID1, EDA2R, TWF2, APOBEC3G, COMMD4, ARPC3, PPP1CC, ORC1, SNTB1, CHRAC1, PRDX3, P2RY14, HIGD1A
